Gene set: TG(18:2(9Z,12Z)/18:3(9Z,12Z,15Z)/20:5(5Z,8Z,11Z,14Z,17Z))
Species: Homo sapiens
Database: Harmonizome dataset HMDB Metabolites of Enzymes
Link: http://www.hmdb.ca/metabolites/HMDB52752
Set type: metabolite
Association: protein-metabolite associations by manual literature curation
Measurement: association by literature curation

Genes (34):
- APOA1 (apolipoprotein A1)
- APOA4 (apolipoprotein A4)
- APOA5 (apolipoprotein A5)
- APOB (apolipoprotein B)
- APOC3 (apolipoprotein C3)
- APOE (apolipoprotein E)
- CD36 (CD36 molecule (CD36 blood group))
- CEL (carboxyl ester lipase)
- CES1 (carboxylesterase 1)
- CETP (cholesteryl ester transfer protein)
- CPT1A (carnitine palmitoyltransferase 1A)
- CPT1B (carnitine palmitoyltransferase 1B)
- CPT2 (carnitine palmitoyltransferase 2)
- DGAT1 (diacylglycerol O-acyltransferase 1)
- DGAT2 (diacylglycerol O-acyltransferase 2)
- LIPA (lipase A, lysosomal acid type)
- LIPC (lipase C, hepatic type)
- LIPE (lipase E, hormone sensitive type)
- LIPF (lipase F, gastric type)
- LIPG (lipase G, endothelial type)
- LPL (lipoprotein lipase)
- MGLL (monoglyceride lipase)
- MOGAT1 (monoacylglycerol O-acyltransferase 1)
- MOGAT2 (monoacylglycerol O-acyltransferase 2)
- MOGAT3 (monoacylglycerol O-acyltransferase 3)
- MTTP (microsomal triglyceride transfer protein)
- P4HB (prolyl 4-hydroxylase subunit beta)
- PLB1 (phospholipase B1)
- PNLIP (pancreatic lipase)
- PNLIPRP1 (pancreatic lipase related protein 1)
- PNLIPRP2 (pancreatic lipase related protein 2 (gene/pseudogene))
- PNPLA3 (patatin like domain 3, 1-acylglycerol-3-phosphate O-acyltransferase)
- PNPLA4 (patatin like domain 4, phospholipase and triacylglycerol lipase)
- SLC27A1 (solute carrier family 27 member 1)
